# protein import into peroxisome matrix

Organism: Homo sapiens
Source: Harmonizome dataset GO Biological Process Annotations 2023
Set type: biological process
Association: gene-biological process associations from curated gene annotations
Measurement: association by literature curation

The import of proteins into the peroxisomal matrix. A peroxisome targeting signal (PTS) binds to a soluble receptor protein in the cytosol, and the resulting complex then binds to a receptor protein in the peroxisome membrane and is imported. The cargo protein is then released into the peroxisome matrix. (Gene Ontology, GO_0016558)

Genes (14):
- PEX7 (peroxisomal biogenesis factor 7)
- PEX5L (peroxisomal biogenesis factor 5 like)
- PEX13 (peroxisomal biogenesis factor 13)
- PEX1 (peroxisomal biogenesis factor 1)
- USP9X (ubiquitin specific peptidase 9 X-linked)
- PEX5 (peroxisomal biogenesis factor 5)
- PEX10 (peroxisomal biogenesis factor 10)
- PEX26 (peroxisomal biogenesis factor 26)
- TRIM37 (tripartite motif containing 37)
- PEX16 (peroxisomal biogenesis factor 16)
- PEX14 (peroxisomal biogenesis factor 14)
- PEX12 (peroxisomal biogenesis factor 12)
- PEX2 (peroxisomal biogenesis factor 2)
- PEX6 (peroxisomal biogenesis factor 6)

Link: http://amigo.geneontology.org/amigo/term/GO_0016558
